pyrimidine nucleotide-sugar transmembrane transporter activity (GO:0015165)
Caenorhabditis elegans, WormEnrichr library Coexpression Predicted GO Molecular Function 2018

Set type: genes predicted for the term from their co-expression with genes already linked to it

Genes (144):
- aat-4 (Amino acid transporter)
- abch-1 (ABC transporter domain-containing protein)
- acl-2 (1-acylglycerol-3-phosphate O-acyltransferase;Putative 1-acyl-sn-glycerol-3-phosphate acyltransferase acl-2)
- acn-1 (Inactive angiotensin-converting enzyme-related protein)
- algn-7 (UDP-N-acetylglucosamine--dolichyl-phosphate N-acetylglucosaminephosphotransferase)
- algn-9 (Alpha-1,2-mannosyltransferase algn-9)
- alh-3 (10-formyltetrahydrofolate dehydrogenase)
- app-1 (Xaa-Pro aminopeptidase app-1)
- aqp-4 (Aquaporin)
- atf-8 (BZIP domain-containing protein)
- bed-3 (Zinc finger BED domain-containing protein 3)
- bre-1 (GDP-mannose 4,6 dehydratase 1)
- bus-17 (Hexosyltransferase)
- bus-22 (uncharacterized protein)
- bus-8
- C05C8.7 (mannose-6-phosphate isomerase)
- C14H10.3 (Pyridoxal-dependent decarboxylase domain-containing protein 1)
- C26B9.5 (Serine protease K12H4.7)
- C30F12.2 (ATPase N2B)
- C34C12.8 (GrpE protein homolog, mitochondrial)
- cblc-1 (MMACHC-like protein)
- cgt-3 (Ceramide glucosyltransferase 3)
- chw-1 (CHp/Wrch Rho-like protein homolog)
- clhm-1 (Calcium homeostasis modulator protein)
- coq-8 (Atypical kinase coq-8, mitochondrial)
- cri-3 (Conserved regulator of innate immunity protein 3)
- ctns-1 (Cystinosin homolog)
- daf-22 (Non-specific lipid-transfer protein-like 2)
- daf-41 (Co-chaperone protein daf-41)
- dpm-1 (Dolichol-phosphate mannosyltransferase subunit 1)
- dpy-11 (Thioredoxin-related transmembrane protein 1)
- dpy-19 (C-mannosyltransferase dpy-19)
- dtmk-1 (Thymidylate kinase)
- ech-5 (Enoyl-CoA hydratase, mitochondrial)
- etfa-1 (putative electron transfer flavoprotein subunit alpha, mitochondrial)
- F09E5.3 (Putative deoxyribose-phosphate aldolase)
- F49E10.2 (Carotenoid oxygenase)
- fars-1 (phenylalanine--tRNA ligase)
- fars-2 (phenylalanine--tRNA ligase)
- fce-1 (CAAX prenyl protease 1 homolog)
- gcst-1 (Aminomethyltransferase)
- ger-1 (GDP-L-fucose synthase)
- gly-3 (Polypeptide N-acetylgalactosaminyltransferase 3)
- gly-5 (Polypeptide N-acetylgalactosaminyltransferase 5)
- gly-8 (putative N-acetylgalactosaminyltransferase 8)
- got-2.2 (Aspartate aminotransferase)
- gpap-1 (Putative inositol monophosphatase 3)
- grd-2 (Ground-like domain-containing protein)
- guk-1 (guanylate kinase)
- haf-6 (ABC transporter ATP-binding protein;Mitochondrial potassium channel ATP-binding subunit)
- hut-1 (UAA transporter)
- hyl-1 (Ceramide synthase hyl-1;TLC domain-containing protein)
- imp-2 (Intramembrane protease 2)
- inx-12 (Innexin-12)
- inx-13 (Innexin)
- inx-15 (Innexin)
- K02G10.5 (Solute carrier organic anion transporter family member)
- lgc-20 (Neurotransmitter-gated ion-channel ligand-binding domain-containing protein)
- lgc-27 (Neurotransmitter-gated ion-channel ligand-binding domain-containing protein)
- lgc-34 (Neurotransmitter-gated ion-channel ligand-binding domain-containing protein)
- lipl-6 (Partial AB-hydrolase lipase domain-containing protein)
- lpd-8
- mboa-1 (O-acyltransferase)
- mct-3 (Major facilitator superfamily (MFS) profile domain-containing protein)
- mdh-2 (Malate dehydrogenase, mitochondrial)
- mig-17 (Metalloprotease mig-17)
- mpc-2 (putative mitochondrial pyruvate carrier 2)
- mppa-1 (Mitochondrial-processing peptidase subunit alpha)
- mrpl-39 (Mitochondrial Ribosomal Protein, Large)
- mthf-1 (putative methylenetetrahydrofolate reductase (NADPH))
- mtrr-1 (Methionine synthase reductase)
- nas-37 (Zinc metalloproteinase nas-37)
- natb-1 (N-alpha-acetyltransferase 20)
- natc-2 (N-terminal methionine N(alpha)-acetyltransferase NatC)
- nhr-23 (Nuclear hormone receptor family member nhr-23)
- nhx-9 (putative Na(+)/H(+) antiporter nhx-9)
- nmrk-1 (Molybdopterin synthase catalytic subunit)
- ntp-1 (Nucleoside-triphosphatase ntp-1)
- nxt-1 (NTF2-related export protein)
- oma-2 (CCCH-type zinc finger protein oma-2)
- pars-1 (proline--tRNA ligase)
- pas-1 (Proteasome subunit alpha type-6)
- pas-3 (Proteasome subunit alpha type-4)
- pas-4 (Proteasome subunit alpha type-7)
- pas-6 (Proteasome subunit alpha type-1)
- pas-7 (Proteasome subunit alpha type-3)
- pbs-4 (Proteasome subunit beta type-2)
- pbs-6 (Proteasome subunit beta type-1)
- pfn-1 (Profilin-1)
- pfn-2 (Profilin-2)
- pfut-1 (GDP-fucose protein O-fucosyltransferase 1)
- pgk-1 (putative phosphoglycerate kinase)
- plp-1 (Transcriptional activator plp-1)
- plpp-1.2 (Phosphatidic acid phosphatase type 2/haloperoxidase domain-containing protein;Phospholipid phosphatase homolog 1.2 homolog)
- psme-3 (Proteasome activator PA28 C-terminal domain-containing protein;Proteasome activator complex subunit 3)
- pst-1 (Adenosine 3'-phospho 5'-phosphosulfate transporter 1)
- pst-2 (Adenosine 3'-phospho 5'-phosphosulfate transporter 2)
- ptc-3 (Protein patched homolog 3)
- pyk-1 (Pyruvate kinase)
- pyp-1 (Inorganic pyrophosphatase 1)
- R07B7.9 (Lipase_GDSL domain-containing protein)
- R12A1.3 (BPTI/Kunitz inhibitor domain-containing protein;Kunitz/Bovine pancreatic trypsin inhibitor domain protein)
- rab-6.1 (Ras-related protein rab-6.1)
- ran-4 (putative nuclear transport factor 2)
- rfgp-2 (ARF GTPase activating Protein)
- rnf-5 (E3 ubiquitin ligase rnf-5;RING finger protein 5;RING-type E3 ubiquitin transferase)
- rpt-1 (26S proteasome regulatory subunit 7)
- sar-1 (Small COPII coat GTPase SAR1)
- sdha-1 (Succinate dehydrogenase)
- sec-23 (Protein transport protein SEC23)
- sec-61.A (Translocon Sec61/SecY plug domain-containing protein)
- sel-11 (E3 ubiquitin-protein ligase hrd-1)
- set-27 (protein-histidine N-methyltransferase)
- skat-1 (putative amino acid transporter skat-1)
- slc-36.1 (Amino acid transporter transmembrane domain-containing protein)
- slc-36.2 (Amino acid transporter transmembrane domain-containing protein)
- sod-2 (Superoxide dismutase)
- spl-1 (Sphingosine-1-phosphate lyase)
- srf-3 (UDP-galactose/UDP-N-acetylglucosamine transporter srf-3)
- swt-7 (Sugar transporter SWEET)
- T06A4.1 (Peptidase M14 domain-containing protein;Zinc carboxypeptidase A 1)
- T09F5.1 (Hexosyltransferase)
- T10H10.2 (Sulfhydryl oxidase)
- tbc-3 (Rab-GAP TBC domain-containing protein)
- tufm-2 (protein-synthesizing GTPase)
- twf-2 (Twinfilin)
- uba-5 (Ubiquitin-like modifier-activating enzyme 5)
- ugt-21 (UDP-glucuronosyltransferase)
- ugt-48 (Putative UDP-glucuronosyltransferase ugt-48)
- upp-1 (Uridine and thymidine phosphorylase)
- vha-12 (V-type proton ATPase subunit B 1)
- vha-13 (V-type proton ATPase catalytic subunit A)
- vha-4 (V-type proton ATPase 21 kDa proteolipid subunit c'')
- vha-9 (putative V-type proton ATPase subunit F)
- vpr-1 (Major sperm protein)
- W02B12.1 (Lipase_GDSL domain-containing protein)
- W09D10.5 (N-acetylgalactosaminide beta-1,3-galactosyltransferase)
- Y18H1A.9 (Zinc carboxypeptidase A 1)
- Y22D7AL.10 (10 kDa heat shock protein, mitochondrial)
- Y38C1AB.1 (N-acetylgalactosaminide beta-1,3-galactosyltransferase)
- Y71G12B.17 (Phosphatidylinositol transfer protein N-terminal domain-containing protein)
- Y73E7A.8 (Mucin-5AC)
- zipt-11 (Zinc transporter ZIP11)
- zipt-13 (Zrt (ZRT), Irt- (IRT-) like Protein Transporter)
